Relations of Homo sapiens ZMYM6 in MSigDB transcription factor motif sets, through Pathway Commons

ZMYM6 has its expression controlled by MYC; MYCN; NRF1.